Organism: Caenorhabditis elegans
Source: WormBase development annotations

Genes expressed at this stage (1):
- mir-83 (ncRNA): WBPaper00055950

Life stage: 12-days post-L4 adult hermaphrodite Ce
At 20 Centigrade: 12-13 days after L4-adult molt. 15-16 days after first cleavage.
Identifier: WBls:0000798
Parent terms: is a occurrent; is a C. elegans life stage occurring during adulthood; part of adult hermaphrodite Ce
